Organism: Homo sapiens
Source: Alliance of Genome Resources disease annotations
Evidence codes: IAGP association of genotype and phenotype

Associated genes (1):
- DUSP6 (dual specificity phosphatase 6): implicated, IAGP

Disease: hypogonadotropic hypogonadism 19 with or without anosmia
A hypogonadotropic hypogonadism that has material basis in heterozygous mutation in the DUSP6 gene on chromosome 12q22, sometimes in association with mutations in other genes.
Identifier: DOID:0090090
Synonyms: DUSP6-related condition; HH19
Parent terms: is a autosomal dominant disease; is a hypogonadotropic hypogonadism; is a Olfaction Disorders
